L-588983
Homo sapiens, Probes & Drugs

Targets (4):
- CNR2 (cannabinoid receptor 2): biochemical pActivity 5.4
- PTGS1 (prostaglandin-endoperoxide synthase 1): biochemical pActivity 4.48
- AKR1C3 (aldo-keto reductase family 1 member C3): biochemical pActivity 5.25
- PTGS2 (prostaglandin-endoperoxide synthase 2): biochemical pActivity 6.6
